Amex_154, allen brain
Homo sapiens, Human Reference Atlas ASCT+B tables

Located in: gray matter of forebrain
Organ: allen brain
References: Siletti, Kimberly et al. 2022. "Transcriptomic diversity of cell types across the adult human brain." bioRxiv. https://doi.org/10.1101/2022.10.12.511898; https://doi.org/10.1101/2022.10.12.511898

Gene markers (4):
DCSTAMP, PTGER3, RP11-33A14.1, RP11-412K20.1
